primary autosomal recessive microcephaly 22
Rattus norvegicus, Alliance of Genome Resources disease annotations

A primary autosomal recessive microcephaly that has material basis in homozygous or compound heterozygous mutation in the NCAPD3 gene on chromosome 11q25.

Identifier: DOID:0051033
Synonyms: MCPH22
Parent terms: is a autosomal recessive primary microcephaly
Evidence codes: IEA electronic annotation

Associated genes (1):
- Ncapd3 (non-SMC condensin II complex, subunit D3): implicated via orthology, IEA based on NCAPD3 (Hsa)
